Set: arecoline
Species: Homo sapiens
Database: Harmonizome dataset GeneRIF Biological Term Annotations
Description: A tetrahydropyridine that is 1,2,5,6-tetrahydropyridine with a methyl group at position 1, and a methoxycarbonyl group at position 3. An alkaloid found in the areca nut, it acts as an agonist of muscarinic acetylcholine. (Chemical Entities of Biological Interest Ontology, CHEBI_2814)
Set type: biological term
Association: gene-biological term associations from literature-supported statements describing functions of genes
Measurement: association by literature curation

Genes (7):
CDKN1A, CDKN1B, MTOR, RHOA, STAT3, TERT, TGM2
